# Creb5 (cAMP responsive element binding protein 5)

Organism: Mus musculus
Source: DoRothEA, low-confidence levels D and E
Confidence scale: A (highest, curated) to E (lowest, predicted from motifs or co-expression)

Confidence D, negative mode of regulation (6):
- Ly96 (lymphocyte antigen 96)
- Tnfrsf11b (tumor necrosis factor receptor superfamily, member 11b (osteoprotegerin))
- Stat1 (signal transducer and activator of transcription 1)
- Rasgrp3 (RAS, guanyl releasing protein 3)
- Lgals3bp (lectin, galactoside-binding, soluble, 3 binding protein)
- Rdx (radixin)

Confidence D, positive mode of regulation (12):
Ptger4, Atp6v0e, Pou1f1, Mx2, Mx1, Mapkapk3, Tgfbr3, Dgkg, Cfb, Bdnf, Vegfc, Zfp516
